Curated Gene Ontology annotations of one organism
Evidence codes: EXP inferred from experiment; IDA direct assay; ISS sequence or structural similarity

bacterial extracellular vesicle (cellular component, GO:0097691)
- dnaK (Chaperone protein DnaK): located in, IDA PMID:21364279
- lpqH (Lipoprotein LpqH): located in, IDA PMID:21364279
- lprG (Lipoarabinomannan carrier protein LprG): located in, IDA PMID:21364279

cell outer membrane (cellular component, GO:0009279)
- cpnT (Outer membrane channel protein CpnT): located in, ISS

cell surface (cellular component, GO:0009986)
- cpnT: located in, ISS
- apa (Alanine and proline-rich secreted protein Apa): located in, EXP PMID:17158455
- groEL2 (Chaperonin GroEL 2): located in, ISS
- lppX (Putative phthiocerol dimycocerosate transporter LppX): located in, EXP PMID:10678905

cytoplasm (cellular component, GO:0005737)
- htm (2-heptyl-1-hydroxyquinolin-4(1H)-one methyltransferase): located in, ISS

extracellular region (cellular component, GO:0005576)
- cpnT: located in, ISS
- pstS1 (Phosphate-binding protein PstS1): located in, EXP PMID:9139906
- pstS3 (Phosphate-binding protein PstS3): located in, EXP PMID:9139906
- lppX: located in, EXP PMID:10678905
- pstS2 (Phosphate-binding protein PstS2): located in, EXP PMID:9139906
- lprG: located in, ISS

host cell cytoplasm (cellular component, GO:0030430)
- lpqH: located in, EXP PMID:11123323

plasma membrane (cellular component, GO:0005886)
- atpG (ATP synthase gamma chain): part of, IDA PMID:21241518
- lpqI (Beta-hexosaminidase LpqI): located in, ISS
- pgsA1 (Phosphatidylinositol phosphate synthase): located in, EXP PMID:23225597
- lppX: located in, EXP PMID:10678905

carbohydrate phosphorylation (biological process, GO:0046835)
- mak (Maltokinase): involved in, ISS

trehalose biosynthetic process (biological process, GO:0005992)
- mak: involved in, ISS

DNA negative supercoiling activity (molecular function, GO:0034335)
- gyrB1 (DNA gyrase subunit B): enables, IDA PMID:7503546
- gyrA1 (DNA gyrase subunit A): enables, IDA PMID:7503546

acetaldehyde dehydrogenase (acetylating, NAD+) activity (molecular function, GO:0008774)
- hsaG (Propanal dehydrogenase (CoA-propanoylating)): enables, ISS

alpha,alpha-trehalose-phosphate synthase (GDP-forming) activity (molecular function, GO:0047260)
- otsA (Trehalose-6-phosphate synthase): enables, ISS

alpha,alpha-trehalose-phosphate synthase (UDP-forming) activity (molecular function, GO:0003825)
- otsA: enables, ISS

beta-N-acetylhexosaminidase activity (molecular function, GO:0004563)
- lpqI: enables, ISS

dolichyl-phosphate beta-D-mannosyltransferase activity (molecular function, GO:0004582)
- lnt (Bifunctional apolipoprotein N-acyltransferase/polyprenol monophosphomannose synthase): enables, ISS

protein homodimerization activity (molecular function, GO:0042803)
- pheA (Prephenate dehydratase): enables, ISS

Organism: Mycobacterium tuberculosis variant bovis BCG str. Pasteur 1173P2
